Organism: Mus musculus
Source: Mouse Genome Informatics, Mammalian Phenotype annotations of single-gene genotypes

Genes whose perturbation gives this phenotype (6):
- Thrb (thyroid hormone receptor beta): Thrb<tm1Df>/Thrb<tm1Df> PMID:9861043
- Ush1g (USH1 protein network component sans): Ush1g<js>/Ush1g<js> PMID:18339676
- Slc26a5 (solute carrier family 26, member 5): Slc26a5<tm1Jnz>/Slc26a5<tm1Jnz> PMID:12239568
- Myo7a (myosin VIIA): Myo7a<4626SB>/Myo7a<4626SB> PMID:18339676
- Ucn (urocortin): Ucn<tm1Klee>/Ucn<tm1Klee> PMID:12091910
- Pou1f1 (POU domain, class 1, transcription factor 1): Pou1f1<dw>/Pou1f1<dw> PMID:19176829

Phenotype: short cochlear outer hair cells
reduced height of the sensory cells of the organ of Corti which are in synaptic contact with sensory as well as efferent fibers of the auditory nerve
Identifier: MP:0004466
Synonyms: short cochlea auditory outer hair cells; short cochlear OHCs
Parent terms: is a abnormal cochlear outer hair cell morphology
